Organism: Xenopus laevis
Source: Alliance of Genome Resources disease annotations
Evidence codes: IEA electronic annotation

Associated genes (2):
- smchd1.L (structural maintenance of chromosomes flexible hinge domain containing 1 L homeolog): implicated via orthology, IEA based on SMCHD1 (Hsa)
- smchd1.S (structural maintenance of chromosomes flexible hinge domain containing 1 S homeolog): implicated via orthology, IEA based on SMCHD1 (Hsa)

Disease: facioscapulohumeral muscular dystrophy 2
A facioscapulohumeral muscular dystrophy that has material basis in digenic inheritance of a heterozygous mutation in the SMCHDI gene on 18p11.32 and a haplotype on chromosome 4 that is permissive for DUX4 expression.
Identifier: DOID:0111193
Synonyms: facioscapulohumeral muscular dystrophy 1B; facioscapulohumeral muscular dystrophy 2, digenic; facioscapulohumeral muscular dystrophy, type 1B; facioscapulohumeral muscular dystrophy, type 2; FSHD1B; FSHD2
Parent terms: is a digenic disease; is a facioscapulohumeral muscular dystrophy
